Chroicoptera sp. Windhoek: curated Gene Ontology annotations
Source: UniProt-GOA
Evidence codes: ISS sequence or structural similarity

extracellular region (cellular component, GO:0005576)
- P86649 (Periviscerokinin-2): located in, ISS
- P86648 (Periviscerokinin-1): located in, ISS
